GO term: AMP deaminase activity
Species: Nakaseomyces glabratus CBS 138
Database: Gene Ontology annotations
Description: Catalysis of the reaction: AMP + H2O = IMP + NH4+.
Identifier: GO:0003876
Synonyms: adenylate deaminase reaction
Parent terms: is a adenosine-phosphate deaminase activity
Aspect: molecular function
Evidence codes: IEA electronic annotation

Genes annotated directly (1):
- CAGL0H02893g: enables, IEA
